# PMC6525352-12859 2019 2805 MOESM4 ESM.xlsx-BRM ZF Human integration-Tracking ID CREBZF

Organism: Homo sapiens
Source: Enrichr library Rummagene transcription factors
Set type: gene sets mined from supplementary tables of open-access papers
Resource: https://rummagene.com/

Genes (33):
CYP1B1, HSPA8, MAFF, HGD, SOCS3, ANXA1, TPMT, CYB5A, HSPA1B, DYNLT1, PON3, PRPF3, ARHGEF5, PBX1, ETHE1, KIF26B, RPS5, DNAJB1, PKP1, PLEKHS1, HSPA1A, SIK1, SERPINH1, CYP1A1, KRT4,
MANSC1, SLC38A5, MPP3, KRT17, KRT7, DUOX2, KRT16, HIGD1A

Study: PMC6525352
